Organism: Homo sapiens
Source: Enrichr library lncHUB lncRNA Co-Expression
Set type: genes whose expression correlates most with the named gene across public RNA-seq samples
Resource: https://amp.pharm.mssm.edu/lnchub/

Genes (100):
ABHD14A ACYP2 ARVCF B4GAT1 BEGAIN BEX1 BEX4 BRD3OS BRICD5 BSCL2 C19orf18 C3orf62 CAMK2B CCDC106 CELF4 CELF6 CFAP410 CIRBP DALRD3 DMRTC1 DMRTC1B DNAJB2 DUSP26 EDF1 EID2B
EML5 ENKD1 FAM219B FAM228B FBLL1 FBXL9P FIMP1 FKBP2 FKBP8 HSD11B1L ICA1L IGIP IL18BP INAFM2 ING5 JPH4 KCNQ2 LIN7B LUC7L MAP6 MAPRE3 MATCAP1 MORN4 MXD4 NAP1L5
NDUFB8 NEIL1 NME3 NPDC1 NPIPA2 NPIPA3 NPIPA5 NPIPA7 NPIPA8 NPIPA9 P4HTM PHF1 PNKP PPP2R5B PRKRIP1 PTOV1 RAMP1 REEP2 RGS11 RHBDD2 RIC3 RIPPLY2 RNASEH2C RUNDC3A SAFB2
SELENOK SH2B1 SHC2 SHF SLC22A17 SNRNP35 SNRPN TAGLN3 TBC1D17 TCEA2 TCEAL2 TERF2IP TLE5 TMEM175 TMEM179 TRAPPC12 TSTD2 USP20 VAMP2 YPEL4 ZNF10 ZNF428 ZNF540 ZNF821 ZSCAN18

Set: AGBL5-IT1
